regulation of signaling receptor activity (GO:0010469)
Mus musculus, miEAA, GO Annotations indirect mature

microRNAs (45):
- mmu-miR-106a-5p
- mmu-miR-1192
- mmu-miR-125a-5p
- mmu-miR-125b-2-3p
- mmu-miR-135a-5p
- mmu-miR-15a-5p
- mmu-miR-16-5p
- mmu-miR-17-5p
- mmu-miR-1894-3p
- mmu-miR-1943-5p
- mmu-miR-1970
- mmu-miR-199a-5p
- mmu-miR-200b-3p
- mmu-miR-20a-5p
- mmu-miR-224-5p
- mmu-miR-298-5p
- mmu-miR-301b-3p
- mmu-miR-30a-5p
- mmu-miR-30b-5p
- mmu-miR-30c-5p
- mmu-miR-30d-5p
- mmu-miR-30e-5p
- mmu-miR-3100-5p
- mmu-miR-320-3p
- mmu-miR-329-3p
- mmu-miR-340-5p
- mmu-miR-344d-3p
- mmu-miR-344e-3p
- mmu-miR-3470b
- mmu-miR-362-3p
- mmu-miR-384-5p
- mmu-miR-410-3p
- mmu-miR-450b-3p
- mmu-miR-466f-3p
- mmu-miR-466i-3p
- mmu-miR-466m-3p
- mmu-miR-466o-3p
- mmu-miR-495-3p
- mmu-miR-541-5p
- mmu-miR-543-3p
- mmu-miR-599
- mmu-miR-759
- mmu-miR-7b-5p
- mmu-miR-875-3p
- mmu-miR-9-5p
